# regulation of cell cycle phase transition

Organism: Homo sapiens
Source: miEAA, miRPathDB GO Biological process mature

microRNAs (64):
hsa-miR-100-5p, hsa-miR-124-3p, hsa-miR-125b-5p, hsa-miR-141-3p, hsa-miR-148a-3p, hsa-miR-149-5p, hsa-miR-152-3p, hsa-miR-155-5p, hsa-miR-15a-5p, hsa-miR-15b-5p, hsa-miR-16-1-3p, hsa-miR-16-5p, hsa-miR-182-5p, hsa-miR-185-5p, hsa-miR-186-5p, hsa-miR-18a-5p, hsa-miR-191-5p, hsa-miR-192-5p, hsa-miR-193b-3p, hsa-miR-195-5p, hsa-miR-196b-5p, hsa-miR-200a-3p, hsa-miR-200b-3p, hsa-miR-200c-3p, hsa-miR-200c-5p,
hsa-miR-203a-5p, hsa-miR-206, hsa-miR-21-5p, hsa-miR-210-3p, hsa-miR-212-3p, hsa-miR-215-5p, hsa-miR-22-3p, hsa-miR-223-3p, hsa-miR-25-3p, hsa-miR-26a-5p, hsa-miR-27a-3p, hsa-miR-29a-3p, hsa-miR-331-3p, hsa-miR-34a-5p, hsa-miR-34c-5p, hsa-miR-378a-3p, hsa-miR-422a, hsa-miR-424-5p, hsa-miR-4278, hsa-miR-429, hsa-miR-4428, hsa-miR-449a, hsa-miR-451a, hsa-miR-492, hsa-miR-497-5p,
hsa-miR-5003-5p, hsa-miR-503-5p, hsa-miR-5192, hsa-miR-548at-5p, hsa-miR-550a-3p, hsa-miR-574-3p, hsa-miR-615-3p, hsa-miR-6789-5p, hsa-miR-6838-5p, hsa-miR-708-5p, hsa-miR-92a-3p, hsa-miR-92b-3p, hsa-miR-96-5p, hsa-miR-99a-5p
